Organism: Arabidopsis thaliana
Source: Gene Ontology annotations
Aspect: molecular function
Evidence codes: IDA direct assay; IEA electronic annotation

Genes annotated directly (2):
- AT3G44830 (Lecithin:cholesterol acyltransferase family protein): enables, IEA
- PDAT: enables, IDA PMID:15247387; IDA PMID:32538516; IEA

GO term: phospholipid:diacylglycerol acyltransferase activity
Catalysis of the reaction: a glycerophospholipid + a 1,2-diacyl-sn-glycerol = a monoacylglycerophospholipid + a triacyl-sn-glycerol.
Identifier: GO:0046027
Parent terms: is a acyltransferase activity, transferring groups other than amino-acyl groups
